GO term: caudal fin development
Species: Danio rerio
Database: Gene Ontology annotations
Description: The process whose specific outcome is the progression of the caudal fin over time, from its formation to the mature structure.
Identifier: GO:0033336
Parent terms: is a medial fin development
Child terms with annotated genes: caudal fin morphogenesis (8)
Aspect: biological process
Evidence codes: IMP mutant phenotype

Genes annotated directly (3):
- col9a1c (collagen, type IX, alpha 1c): acts upstream of or within, IMP PMID:34537221
- lef1 (lymphoid enhancer binding factor 1): acts upstream of or within, IMP PMID:21862556
- smyd2a (SET and MYND domain containing 2a): acts upstream of or within, IMP PMID:23873367

Further genes annotated to more specific terms (8):
- acvr1l (activin A receptor, type 1 like)
- chrd (chordin)
- gja1b (gap junction protein alpha 1b)
- megf6a (multiple EGF-like-domains 6a)
- megf6b (multiple EGF-like-domains 6b)
- shha (sonic hedgehog signaling molecule a)
- smo (smoothened, frizzled class receptor)
- tll1 (tolloid-like 1)
